self proteolysis
Escherichia coli K-12, Gene Ontology annotations

The hydrolysis of proteins into smaller polypeptides and/or amino acids by cleavage of their own peptide bonds.

Identifier: GO:0097264
Synonyms: self-proteolysis
Parent terms: is a proteolysis
Aspect: biological process
Evidence codes: IDA direct assay

Genes annotated directly (2):
- speD (S-adenosylmethionine decarboxylase proenzyme): acts upstream of or within, IDA PMID:3316212
- ggt (glutathione hydrolase proenzyme): acts upstream of or within, IDA PMID:10869181
